positive regulation of telomere maintenance via telomere lengthening
Canis lupus familiaris, Gene Ontology annotations

Any process that activates or increases the frequency, rate or extent of telomere maintenance via telomere lengthening.

Identifier: GO:1904358
Synonyms: up regulation of telomere maintenance via telomere lengthening; up-regulation of telomere maintenance via telomere lengthening; upregulation of telomere maintenance via telomere lengthening
Parent terms: is a positive regulation of telomere maintenance; is a regulation of telomere maintenance via telomere lengthening
Regulates: positively regulates telomere maintenance via telomere lengthening
Child terms with annotated genes: positive regulation of telomere maintenance via telomerase (2)
Aspect: biological process
Evidence codes: IBA biological aspect of ancestor; IEA electronic annotation

Genes annotated directly (2):
- ATM (ATM serine/threonine kinase): involved in, IBA; IEA
- DHX36 (DEAH-box helicase 36): involved in, IEA

Further genes annotated to more specific terms (1):
FBXO4
